# brexanolone catabolic process

Organism: Rattus norvegicus
Source: Gene Ontology annotations
Aspect: biological process
Evidence codes: ISO sequence orthology; ISS sequence or structural similarity

The chemical reactions and pathways resulting in the breakdown of brexanolone.

Genes annotated directly (1):
- Hsd17b6 (hydroxysteroid (17-beta) dehydrogenase 6): involved in, ISS; ISO

Identifier: GO:0062175
Synonyms: allopregnanolone breakdown; allopregnanolone catabolic process; allopregnanolone catabolism; allopregnanolone degradation; allotetrahydroprogesterone breakdown; allotetrahydroprogesterone catabolic process
Parent terms: is a steroid catabolic process; is a ketone catabolic process; is a brexanolone metabolic process
